Organism: Rattus norvegicus
Source: Reactome, Enrichment Map gene sets
Note: members projected from human orthologs

Genes (9):
- Il12a (interleukin 12A)
- Il12b (interleukin 12B)
- Il12rb1 (interleukin 12 receptor subunit beta 1)
- Il12rb2 (interleukin 12 receptor subunit beta 2)
- Jak1 (Janus kinase 1)
- Jak2 (Janus kinase 2)
- P4hb (prolyl 4-hydroxylase subunit beta)
- Tyk2 (tyrosine kinase 2)
- Vamp7 (vesicle-associated membrane protein 7)

Pathway: Interleukin-12 signaling
Identifier: 10185629
